Organism: Homo sapiens
Source: ChEA3 tissue library, brain
Content: genes co-expressed with the factor in samples of this tissue

Co-expressed genes (300):
KLLN, CTD-2062F14.2, LHX2, BTN3A2, PTGIR, NABP1, CHST5, DAW1, ITGAX, PLEKHA3, GRAMD4P3, AC002429.5, PAQR5, KLRK1, FOXG1, PGBD4, RP11-113I24.1, KCNK6, MTHFD2P1, DNMT3A, LCMT2, SAG, CNGB1, RP11-673C5.1, GCM1,
GGT6, MARCKSL1P2, ZC3H11D, FFAR2, EMP2, PRRG4, TRIM72, KLRD1, AC006509.7, SLC25A45, ZNF333, CYP3A5, POU2AF1, HNRNPA1P54, DPPA4, RP11-749H20.3, PDGFA, SULT1A1, APOOL, DMRTA2, BROX, POLR2J3, TOGARAM2, SPG7, FEZF2,
FBXO48, MS4A2, CYLC1, PGM5P2, UGT2A1, FOXP1, SH3BP2, KMT2E, TFAP2C, ZNF302, SHISAL2A, CDKL1, LRRC37A, C2orf81, CCDC169, ZNF493, PDK1, RP1-85D24.2, LINC02210, RP11-455G16.1, CFL1P8, FAM228B, GALR1, SP100, LRTM1,
PPP1R3A, RP11-10O17.1, RP11-373A6.1, AC008565.1, TNFSF13B, SLFN12L, KRT38, CFAP69, RP11-386I23.1, AC156455.2, NOG, TREML4, TRIM38, PNISR, PARP15, SCRG1, RP11-959F10.4, PRODH2, XAF1, USP8, AL365202.1, WASF2, KCNE4, VN1R8P, FCRL5,
SHISA9, PTBP2, SPTLC3, RPS2P45, ARID4A, KCNJ15, ANKRD12, TCAF2, GPR85, PDE6A, SIGLEC11, GSDMB, RP11-286N22.8, PPM1N, PCDHGA10, NIBAN3, HTN1, COLEC11, ATP10B, Z97634.3, RBM25, TPH2, TNFRSF9, ADH4, SENP7,
TMEM212, CASP14, GSTO2, TRAPPC3L, HERC2P8, AQP10, RP11-646I6.3, ALPK1, KYNU, REXO1L1P, DCUN1D3, IKZF3, AICDA, SPP2, PKD1L2, MARVELD2, RP11-307A17.2, RP11-154D6.2, PTGR3, AMD1P4, GABPB2, HERC2P5, TBR1, OPRD1, SREK1,
RPS6KA6, CNNM2, SAXO1, NR2E1, UBTFL11, MAB21L3, ZNF154, POU2F3, CCDC125, UBE2Q2P1, RP5-964H19.2, SPATA4, EFCAB5, PHIP, CA5B, FYB2, CTD-2554C21.2, RUNX3, PCDHA4, CPM, ANKRD36C, ZNF716, CYSLTR1, MLLT3, BCDIN3D,
NOS1, ANKLE1, MCOLN3, RP11-703I16.3, MYLK3, ARX, KAT7, CRACR2A, GLB1L3, LUC7L3, SULT1B1, MYO10, FOXD4L3, PHC3, KCNJ2, BAZ2B, ANKRD36, EML6, HCAR1, GTF2IP7, ANKRD36B, ASPA, DAAM1, RASA4, LINC02898,
SRARP, OPHN1, SYNE2, TRA2A, SCART1, TCF23, CA5A, MROH7, TPTE2P2, SYNE3, NXNL2, KIR3DX1, ADAM32, ZNF414, SCAND2P, MROH2B, MTCO2P12, RAD52, OTUD6A, MDM4, SLC5A1, RNMT, WFDC1, ZNF557, RP1-76C18.1,
HLA-V, LRRIQ1, SFT2D2, KCNE3, AC109486.1, BCL11A, ANKS4B, LPIN3, ZNF121, HSP90AB7P, XDH, RP5-1000K24.2, RP11-1023L17.1, ZNF19, CTD-2206N4.4, KCNJ14, ACOT11, LRRC74B, F2RL3, IRF2BPL, SLC6A14, NECTIN4, ZNF835, PEAK1, MTND6P4,
MCOLN2, PIAS2, PRELP, EEF1A1P5, IYD, ZNF292, CIMIP5, RPS6KA5, ZNF785, ZNF66, CYSLTR2, RAD50, FCRL2, CLN5, WDPCP, LDHC, RP11-568K15.1, C14orf39, CENPC, AP002962.1, CSPG4P12, FBXO15, RAB12, CTCFL, SERPINA10,
USHBP1, NUPR1, ACSM2B, SLC35A3, TPTEP1, CTC-507E2.2, NEMF, ZBTB20, C2CD4A, HLA-DQA1, ZBTB10, CYP46A1, LRRC69, OR1L6, SOX9, AGO3, RP11-52B19.1, ABC7-42418200C9.1, RP11-402K9.1, NCF1, TLCD2, ZNF793, PAN3, PLPP2, MARCHF6

Transcription factor: EMX2 (empty spiracles homeobox 2)
